GO term: calprotectin complex
Species: Macaca mulatta
Database: Gene Ontology annotations
Description: A protein complex composed of S100A8 and S100A9 and capable of limiting Mn(2+) and Zn(2+) availability at sites of infection. Also binds Ca(2+). Expressed and released by neutrophils and epithelial cells, it exhibits broad-spectrum antimicrobial activity attributed to its metal-binding properties. Endogenous ligand of toll-like receptor 4 (TLR4) and of the receptor for advanced glycation end products (RAGE) initiating signal transduction through NF-kappa-B pathways.
Identifier: GO:1990660
Parent terms: is a protein-containing complex
Aspect: cellular component
Evidence codes: IEA electronic annotation

Genes annotated directly (2):
- S100A8 (S100 calcium binding protein A8): part of, IEA
- S100A9 (S100 calcium binding protein A9): part of, IEA
